# ZNF646

Organism: Homo sapiens
Source: miEAA, NPInter mature

microRNAs (2):
- hsa-miR-378a-5p
- hsa-miR-30b-3p
